negative regulation of Ras protein signal transduction
Candidozyma auris, Gene Ontology annotations

Any process that stops, prevents, or reduces the frequency, rate or extent of Ras protein signal transduction.

Identifier: GO:0046580
Synonyms: down regulation of Ras protein signal transduction; down-regulation of Ras protein signal transduction; downregulation of Ras protein signal transduction
Parent terms: is a regulation of Ras protein signal transduction; is a negative regulation of small GTPase mediated signal transduction
Regulates: negatively regulates Ras protein signal transduction
Aspect: biological process
Evidence codes: IMP mutant phenotype

Genes annotated directly (2):
- PDE1 (3',5'-cyclic-nucleotide phosphodiesterase PDE1): acts upstream of or within, IMP PMID:37671881
- PDE2 (3',5'-cyclic-nucleotide phosphodiesterase PDE2): acts upstream of or within, IMP PMID:37671881
